# Ppp2r5e

Organism: Mus musculus
Source: miEAA, miRTarBase mature

microRNAs (4):
- mmu-miR-190a-5p
- mmu-miR-669b-5p
- mmu-miR-5101
- mmu-miR-19b-3p
